Relations of Homo sapiens RAPGEF1 in curated interaction databases, through Pathway Commons

RAPGEF1 interacts with ABL1 (IntAct/DIP/BioGRID/HPRD) [PMID 9067577, 16443220, 17474147, 17515907]; ATXN1 (IntAct/BioGRID) [PMID 23275563]; BCAR1 (BioGRID/HPRD) [PMID 9748234]; BRAF (HPRD) [PMID 11278445]; BTRC (BioGRID) [PMID 33961781]; CBL (BioGRID/HPRD) [PMID 9178909, 10608804, 18835194]; CRK (IntAct/DIP/BioGRID/HPRD) [PMID 7512734, 7531694, 8621483, 8943292, 9546424, 9564038 and 11 more]; CRKL (BIND/IntAct/BioGRID/HPRD) [PMID 8621483, 8943292, 9067577, 9129019, 9178909, 9311917 and 15 more]; CTLA4 (IntAct) [PMID 24396067]; DOCK1 (DIP) [PMID 17515907]; EGFR (IntAct/BioGRID/HPRD) [PMID 11278445, 24658140, 25402006, 31980649]; FBXW11 (BioGRID) [PMID 33961781]; FRS2 (HPRD) [PMID 11278445]; FYN (IntAct) [PMID 17474147]; GAB2 (HPRD) [PMID 11466412]; GRB2 (BIND/IntAct/BioGRID/HPRD) [PMID 7512734, 8621483, 8943292, 20936779]; HCK (BioGRID/HPRD) [PMID 14551197]; HRAS (BioGRID/HPRD) [PMID 10514505, 30639242]; LGR4 (BioGRID) [PMID 33961781]; MBIP (IntAct/BioGRID) [PMID 21988832]; MINK1 (BioGRID) [PMID 33961781]; MOV10 (BioGRID) [PMID 22658674]; NCK1 (IntAct) [PMID 17474147]; NEDD9 (BioGRID/HPRD) [PMID 9497377, 9498705]; NGF (HPRD) [PMID 11466412].
RAPGEF1 interacts with NTRK1 (HPRD) [PMID 11466412]; NXF1 (BioGRID) [PMID 22658674]; PDGFRA (HPRD) [PMID 9546424]; PIK3R1 (IntAct) [PMID 17474147]; PRKD1 (BIND) [PMID 16111639]; PRKN (BioGRID) [PMID 35256949]; PTPN11 (HPRD) [PMID 11466412]; PTPN13 (BioGRID) [PMID 33961781]; RAC1 (BioGRID) [PMID 31871319]; RAC3 (BioGRID) [PMID 31871319]; RAP1A (BIND/IntAct/DIP/BioGRID) [PMID 9266971, 15856025, 22081014]; RAP1B (HPRD) [PMID 8524240]; RAP1GAP (HPRD) [PMID 11278445]; RAP2B (BioGRID) [PMID 9266971]; RHOG (BioGRID) [PMID 31871319]; RHOQ (HPRD) [PMID 11309621]; RIGI (BioGRID) [PMID 32513696]; RPS15 (IntAct/BioGRID) [PMID 21988832]; RRAS2 (HPRD) [PMID 12384139]; SHC1 (BioGRID/HPRD) [PMID 9344843]; SLC20A1 (IntAct/BioGRID) [PMID 21988832]; SOS2 (HPRD) [PMID 9067577]; SPATS2L (IntAct/BioGRID) [PMID 26496610]; SRC (IntAct) [PMID 17474147]; TOP3B (BioGRID) [PMID 35748872].
RAPGEF1 interacts with TRIM67 (BioGRID) [PMID 36215168]; VIRMA (BioGRID) [PMID 29507755].
RAPGEF1 is in a complex with CRK (CORUM) [PMID 9546424, 9564038, 11114738]; CRKL (CORUM) [PMID 9546424, 11114738, 11804588]; PDGFRA (CORUM) [PMID 9546424].